Phenotype: abnormal cell cycle arrest in mitotic anaphase
Species: Schizosaccharomyces pombe
Database: PomBase single-locus phenotype annotations
Description: A cellular process phenotype in which progression through the mitotic cell cycle is arrested in anaphase under conditions where arrest does not normally occur.
Identifier: FYPO:0000619
Synonyms: abnormal cell cycle arrest in anaphase during mitotic cell cycle; abnormal cell cycle arrest in mitotic anaphase during vegetative growth; abnormal cell cycle arrest in mitotic anaphase with condensed chromosomes; abnormal mitotic cell cycle arrest in anaphase
Parent terms: is a abnormal cell cycle arrest in mitotic M phase

Genes whose perturbation gives this phenotype (5):
- alp7 (kinetochore-associated protein Alp7): alp7+ (wild_type, Overexpression, cell growth assay) PMID:17579515
- byr4 (two-component GAP Byr4): byr4+ (wild_type, Knockdown, microscopy) PMID:10799520
- cdc13 (G2/M B-type cyclin Cdc13): cdc13delta1-81 (partial_amino_acid_deletion, Overexpression, microscopy) PMID:16824200
- cut3 (condensin complex SMC subunit Smc4): cut3-477 (amino_acid_mutation, Not assayed or wild type, microscopy) PMID:24362309
- mis4 (adherin Mis4): mis4-242 (amino_acid_mutation, Not assayed or wild type, microscopy) PMID:9808627
